PREPL (Homo sapiens): relations recorded in curated interaction databases

PREPL interacts with AARS2 (BioGRID) [PMID 34079125]; ACAA2 (IntAct/BioGRID) [PMID 26186194, 28514442, 33961781]; ACAD9 (BioGRID) [PMID 32877691]; AK4 (BioGRID) [PMID 33961781]; APEH (BioGRID) [PMID 22939629]; ARHGAP36 (IntAct/BioGRID) [PMID 28514442, 32203420, 33961781]; AUH (BioGRID) [PMID 32877691]; BAP1 (BioGRID) [PMID 35446349]; BEX1 (BioGRID) [PMID 33961781]; C1QBP (BioGRID) [PMID 27499296, 32877691]; CAPN3 (IntAct/BioGRID) [PMID 23414517]; CHCHD1 (BioGRID) [PMID 32877691]; CLPP (BioGRID) [PMID 32628020]; COIL (IntAct/BioGRID/HPRD) [PMID 16713569]; COX4I1 (BioGRID) [PMID 34079125]; COX8A (BioGRID) [PMID 34079125]; CRYZ (BioGRID) [PMID 33961781]; CS (BioGRID) [PMID 32877691, 34079125]; DHRS2 (BioGRID) [PMID 33961781]; DHRS4L2 (BioGRID) [PMID 33961781]; ELAVL1 (BioGRID) [PMID 19322201]; ESR2 (IntAct) [PMID 21182203, 25604459]; ETFBKMT (BioGRID) [PMID 33961781]; EXD2 (BioGRID) [PMID 32877691]; FAHD1 (BioGRID) [PMID 33961781].
PREPL interacts with FYN (IntAct) [PMID 31413325]; GATD1 (IntAct/BioGRID) [PMID 28514442, 33961781]; GATD3 (BioGRID) [PMID 32877691]; GFM1 (BioGRID) [PMID 32877691]; GOT2 (BioGRID) [PMID 27499296]; H1-2 (IntAct/BioGRID) [PMID 30021884]; HINT2 (BioGRID) [PMID 32877691]; HSCB (BioGRID) [PMID 33957083]; HSPD1 (IntAct/BioGRID) [PMID 29568061]; IMMP2L (IntAct/BioGRID) [PMID 31617661]; LBX2 (BioGRID) [PMID 33961781]; LIG3 (IntAct/BioGRID) [PMID 26186194, 28514442]; LINC02872 (BioGRID) [PMID 33961781]; LRRK2 (IntAct) [PMID 31046837]; MCAT (BioGRID) [PMID 33961781]; MCUR1 (BioGRID) [PMID 32877691]; MDH2 (BioGRID) [PMID 32877691]; METTL17 (BioGRID) [PMID 32877691]; METTL2A (BioGRID) [PMID 33961781]; MGST3 (IntAct) [PMID 29568061]; MRM1 (BioGRID) [PMID 29568061, 33961781]; MRM2 (BioGRID) [PMID 33961781]; MRPL10 (IntAct/BioGRID) [PMID 28514442, 33961781]; MRPL11 (BioGRID) [PMID 32877691]; MRPL12 (BioGRID) [PMID 33961781].
PREPL interacts with MRPL21 (BioGRID) [PMID 33961781]; MRPL41 (IntAct/BioGRID) [PMID 28514442, 33961781]; MRPS12 (BioGRID) [PMID 32877691]; MRPS17 (BioGRID) [PMID 33961781]; MRPS24 (BioGRID) [PMID 33961781]; MRPS25 (BioGRID) [PMID 33961781]; MRPS26 (BioGRID) [PMID 32877691]; MRPS34 (IntAct/BioGRID) [PMID 28514442, 33961781]; MRRF (BioGRID) [PMID 32877691]; MTG1 (BioGRID) [PMID 32877691]; MTG2 (BioGRID) [PMID 32877691, 33961781]; MTIF2 (BioGRID) [PMID 32877691]; MTRES1 (BioGRID) [PMID 32877691]; MTRF1 (BioGRID) [PMID 32877691]; MTRF1L (BioGRID) [PMID 32877691]; MTRFR (BioGRID) [PMID 32877691]; NDUFS6 (BioGRID) [PMID 33961781]; NDUFS7 (BioGRID) [PMID 33961781]; NIPSNAP3A (BioGRID) [PMID 33961781]; NR3C1 (BioGRID) [PMID 31182584]; NR4A1 (IntAct) [PMID 20195357]; ODAPH (IntAct/BioGRID) [PMID 28514442, 33961781]; OTC (BioGRID) [PMID 32877691]; PARL (IntAct/BioGRID) [PMID 31617661]; PDHA1 (BioGRID) [PMID 34079125].
PREPL interacts with PDHX (IntAct/BioGRID) [PMID 28514442, 33961781]; PDK1 (IntAct/BioGRID) [PMID 29568061]; PFDN5 (BioGRID) [PMID 33961781]; PMPCA (BioGRID) [PMID 27499296, 32877691]; PMPCB (BioGRID) [PMID 32877691]; PRKN (BioGRID) [PMID 35509820]; PTPN7 (BioGRID) [PMID 28675297]; RARS2 (BioGRID) [PMID 26186194]; RGS4 (IntAct/BioGRID) [PMID 28514442, 33961781]; RHOG (BioGRID) [PMID 31871319]; RIPK4 (IntAct) [PMID 35914814]; RPUSD3 (BioGRID) [PMID 32877691]; RPUSD4 (BioGRID) [PMID 32877691]; SDHB (IntAct/BioGRID) [PMID 28514442, 33961781]; SLIRP (BioGRID) [PMID 33961781]; SSBP1 (BioGRID) [PMID 32877691]; TEX30 (BioGRID) [PMID 33961781]; TRAP1 (BioGRID) [PMID 34079125]; TRIM67 (BioGRID) [PMID 36215168]; TRMT61B (IntAct/BioGRID) [PMID 29568061]; TRUB2 (BioGRID) [PMID 32877691]; TSFM (BioGRID) [PMID 32877691]; TTC39B (BioGRID) [PMID 26186194]; TUFM (BioGRID) [PMID 32877691, 33961781]; UNKL (BioGRID) [PMID 26186194, 33961781].
PREPL interacts with UQCRFS1 (BioGRID) [PMID 33961781]; USP22 (IntAct/BioGRID) [PMID 19615732]; YARS2 (BioGRID) [PMID 33961781]; YBEY (IntAct/BioGRID) [PMID 28514442, 33961781].